Oligospermia
Homo sapiens, Harmonizome dataset DISEASES Text-mining Gene-Disease Association Evidence Scores 2025

Set type: disease
Association: gene-disease associations from automated text-mining of biomedical literature
Measurement: association by text-mining

Genes (401):
DAZ1, USP9Y, AMH, DAZ3, DAZL, DAZ2, PRM2, HSFY1, TSSK6, BPY2B, BPY2C, BPY2, TNP1, TNP2, SRY, CDY2A, TSSK4, GNRH1, RBMY1A1, CDY1, PRL, DDX3Y, KLHL10, SYCP3, DDX4,
SHBG, TSSK3, SPEM1, CATSPER1, CDY1B, TEX101, DAZ4, TSSK2, USP26, RPS4Y2, AR, BOLL, SPATA16, PRM1, INSL3, STAR, AKAP4, DNAH1, NR0B1, STRA8, AKAP3, HSFY2, ACR, PLCZ1, DPY19L2,
ODF1, CYP11A1, HSD3B1, NR5A1, SYCP1, TSKS, FSHR, SPATA6, SPO11, SPATA22, TEX11, CFTR, HSFX1, ZFY, CRISP2, MEST, KDM5D, GAPDHS, H1-7, YBX2, CDY2B, TGIF2LY, CYP17A1, POMC, SPATC1,
SPACA1, SEPTIN12, SPINK2, PMFBP1, BRDT, TSPY1, SPEF2, KATNAL1, PIWIL1, TEKT4, UTP14C, SLCO2A1, SPEM2, EPPIN, CSNK2A2, GKAP1, RIMBP3, ESR1, CCDC54, NANOS2, CYP19A1, ARMC12, AURKC, PIWIL4, SNRPN,
AMELY, ZBTB16, DMRT1, CYP21A2, FSHB, ZFX, MCM9, C11orf71, CFAP74, ANOS1, KISS1, LHCGR, RPS4Y1, SUN5, CATSPER2, HSFX2, FAM47C, VCY, VCY1B, MTHFR, TSACC, IZUMO1, TDRD9, TERB1, RIMBP3C,
RHOXF2B, TEX15, C22orf23, SPATA3, CASP3, UTY, ZMYND15, PEX10, INS, EIF1AY, RHOXF2, SPATA33, TSGA10, GFRA1, TBL1Y, SPACA4, ALB, TAF7L, CBY2, PYGO2, FANK1, DNMT3L, HOOK1, PIWIL2, H1-6,
SHCBP1L, TXNDC2, CFAP65, CCER1, GNRHR, NANOS3, PRSS55, TEX53, ACTRT2, TMEM95, PROKR2, ODF2, PRDM9, GPX3, TEKT2, SPATA31A5, PCDH11Y, CFAP44, GPX5, OR2W3, HSD17B3, TNF, GPX4, RBMY1D, TXNDC8,
PEG3, SRD5A2, SOX9, BMP15, SOHLH1, AMHR2, ADAM32, GPX6, GPRC6A, HSD3B2, ADGRA3, M1AP, FHL5, RXFP2, PHF7, GPX8, CCDC158, GPX7, PPIAP39, GSTM1, ACTL7B, DDX25, TGIF2LX, CLGN, GPX2,
SOX5, DNAH17, ANKRD7, SPZ1, GAPDH, AMELX, PCSK4, PRSS37, CFAP69, CNTROB, ACRV1, LEP, ZPBP, BCL2, ZP3, ACTB, CAPZA3, CLDN11, SPAG6, IL6, SOHLH2, CFAP43, SLC25A18, CATSPERT, SPATA4,
CEP112, OCLN, GDNF, FSCB, KIT, MCM8, ETV5, MEIOB, DHRS11, TSNAXIP1, KDM3A, SOX30, BAX, CLVS2, GSR, STPG2, REC8, IGF1, GDF9, KLK3, SHOX, DNAH6, ZNF157, UTP14A, FSIP2,
UTF1, BRWD1, ESR2, TEX55, STX10, NXF2, CFAP299, TEX38, CREM, HSF2, SPATC1L, DMRTB1, SPATS1, PXDNL, CCDC169-SOHLH2, CEP135, CEP162, NXF2B, PXDN, ABLIM1, AKT1, RAD21L1, CABYR, TCP11, IFNAR1,
IL1B, CCDC42, HORMAD1, SPA17, CYCS, POLG, SEMG2, SMCP, RBMY1F, MAGEE2, TEX12, TMPRSS12, HIPK4, PCNA, POU5F1, ADGRG2, PROK2, ADCY10, MCMDC2, CATSPERD, PMIS2, TP53, IGF2, MSH4, LRRC8C-DT,
DNAJB13, TDRD6, ZCCHC13, PRMT6, ATG7, TJP1, VCX3B, PEG10, DRC7, FNDC3A, TGFB1, TMSB4Y, CFAP47, CDYL, VPS54, CCDC177, DNAH5, SEPTIN4, TEKT1, TEX10, HMOX1, SEMG1, PACRG, PGK2, MTOR,
CATSPER3, PIK3CD, RHCG, PIK3CB, ESX1, PIK3CG, ADAM2, LIMS3, CFAP70, RHOXF1, ECM1, SLC40A1, AFP, HSD17B1, OAZ3, PIK3CA, DICER1, LDHC, CST9L, CCDC63, RSPH3, TAS2R38, AK7, DAZAP1, CDC42BPA,
SYCP2, VCX2, BCL6B, RNF133, IL1A, H3-3B, KITLG, IL2, AGO2, UBR2, SYCE1, FMR1NB, MRPL42, GJA1, TAC3, LY86, CRH, LRWD1, ACE2, TEX14, PPP3R2, ARMC2, GATA4, RSPH6A, CATSPERB,
PDLIM1, NANOS1, FAM228A, HSPA4L, PIWIL3, DNMT1, GPR137B, SHOC1, H3C12, EFHC2, NR1I2, CFAP97D1, LYZL6, WT1, ZSWIM7, CKB, HSP90AB1, ACE, DCDC2C, ADAM21, CRISP1, PLAGL1, EPSTI1, CETN1, SMC1B,
POU3F1
